Phenotype: decreased protein localization to chromatin during vegetative growth
Species: Schizosaccharomyces pombe
Database: PomBase single-locus phenotype annotations
Description: A cell phenotype observed in the vegetative growth phase of the life cycle in which the localization of a protein to chromatin is decreased.
Identifier: FYPO:0002909
Synonyms: decreased protein localisation to chromatin during vegetative growth; reduced protein localization to chromatin during vegetative growth
Parent terms: is a abnormal protein localization to chromatin during vegetative growth; is a decreased protein localization to chromatin
Child terms with annotated genes: decreased protein localization to chromatin at transcribed regions during vegetative growth (1); decreased protein localization to chromatin at replication forks during cellular response to hydroxyurea (2); decreased protein localization to chromatin at replication origin (14); decreased protein localization to chromatin at RNA polymerase II-transcribed genes during vegetative growth (15); decreased protein localization to chromatin at long terminal repeat (4); decreased protein localization to chromatin at ncRNA genes (16); decreased protein localization to centromere central core during vegetative growth (12); decreased protein localization to chromatin at centromere inner repeat (3); decreased protein localization to chromatin at MCB promoters during vegetative growth (13); decreased protein localization to chromatin at chromosome arms (2); decreased protein localization to chromatin during mitotic G1 phase (1); decreased protein localization to chromatin during mitotic DNA replication (2); decreased protein localization to chromatin during cellular response to phosphate starvation (1); decreased protein localization to centromeric chromatin during vegetative growth (30); decreased protein localization to chromatin at transcription termination site (3); decreased protein localization to chromatin distal to replication origin (1); decreased protein localization to chromatin at centromere outer repeat (3); decreased protein localization to chromatin at early replication origin (1); decreased protein localization to chromatin at protein coding gene (10)

Genes whose perturbation gives this phenotype (27):
- rps2202 (40S ribosomal protein uS8): rps2202-idelta (partial_nucleotide_deletion, Not assayed or wild type, Chromatin immunoprecipitation experiment) PMID:26670050; rps2202-A>G (nucleotide_mutation, Not assayed or wild type, Chromatin immunoprecipitation experiment) PMID:26670050
- pds5 (sister chromatid cohesion factor Pds5): pds5-him (amino_acid_mutation, Not assayed or wild type, Co-immunoprecipitation experiment) PMID:28343969
- cds1 (replication checkpoint kinase cds1): cds1+ (wild_type, Overexpression, microscopy) PMID:15643072
- pht1 (histone H2A.Z-like protein Pht1): pht1+ (wild_type, Knockdown, Chromatin immunoprecipitation experiment) PMID:21633354
- cnd2 (condensin complex non-SMC subunit Cnd2): cnd2-3A (amino_acid_mutation, Not assayed or wild type, Chromatin immunoprecipitation experiment) PMID:21633354
- cdc18 (MCM loader): cdc18+ (wild_type, Knockdown, Western blot assay) PMID:10766248
- ark1 (aurora kinase): ark1-as2 (amino_acid_mutation, Not assayed or wild type, Co-immunoprecipitation experiment) PMID:21633354
- rps2201 (40S ribosomal protein uS8): rps2201delta (deletion, Chromatin immunoprecipitation experiment) PMID:26670050
- mrc1 (claspin): mrc1-S604A (amino_acid_mutation, Not assayed or wild type, microscopy) PMID:14585996
- mus81 (Holliday junction resolvase subunit Mus81): mus81-deltaWH (partial_amino_acid_deletion, Not assayed or wild type, Western blot assay) PMID:23982516
- hst4 (histone deacetylase, Sirtuin family, NAD-dependent Hst4): hst4-4SA (amino_acid_mutation, Not assayed or wild type, Western blot assay) PMID:34608864
- hht2 (histone H3 h3.2): hht2-K56R (amino_acid_mutation, Not assayed or wild type, Western blot assay) PMID:34608864
- dbp2 (DEAD-box ATP-dependent RNA helicase DBP2): dbp2-i2delta (partial_nucleotide_deletion, Not assayed or wild type, Chromatin immunoprecipitation experiment) PMID:26670050
- dis2 (type 1 serine/threonine-protein phosphatase catalytic subunit Dis2): dis2-11 (amino_acid_mutation, Not assayed or wild type, Other) PMID:29899453
- swi3 (replication fork protection complex subunit Swi3): swi3delta (deletion, Western blot assay) PMID:19422421
- cut3 (condensin complex SMC subunit Smc4): cut3-477 (amino_acid_mutation, Not assayed or wild type, microscopy) PMID:24362309; cut3-477 (amino_acid_mutation, Not assayed or wild type, Chromatin immunoprecipitation experiment) PMID:24945319
- msc1 (Swr1 complex histone demethylase subunit Msc1): msc1delta (deletion, Chromatin immunoprecipitation experiment) PMID:19693008
- hsk1 (Dbf4(Dfp1)-dependent protein kinase Hsk1): hsk1-1312 (amino_acid_mutation, Not assayed or wild type, microscopy) PMID:15643072
- swi1 (replication fork protection complex subunit Swi1): swi1delta (deletion, Western blot assay) PMID:19422421
- swd22 (Set1C-histone-H3K4 methyltransferase complex subunit Swd2): swd22delta (deletion, Chromatin immunoprecipitation experiment) PMID:24945319
- ppn1 (cleavage and polyadenylation specificity factor complex-associated protein): ppn1-deltaPP1-binding (amino_acid_mutation, Not assayed or wild type, microscopy) PMID:24945319; ppn1delta (deletion, microscopy) PMID:24945319
- pho1 (extracellular acid phosphatase Pho1): pho1-ncRNAdelta (partial_nucleotide_deletion, Not assayed or wild type, Chromatin immunoprecipitation experiment) PMID:24210919
- cdc20 (DNA polymerase epsilon catalytic subunit Cdc20): cdc20-P7 (unknown, Chromatin immunoprecipitation experiment) PMID:21725325
- hrk1 (haspin-like kinase Hrk1): hrk1-pim (amino_acid_mutation, Not assayed or wild type, Co-immunoprecipitation experiment) PMID:28343969
- SPOM_SPCTRNAARG.10 (tRNA-Arg): SPCTRNAARG.10-TATA-less (nucleotide_mutation, Not assayed or wild type, Chromatin immunoprecipitation experiment) PMID:31294478
- cdc23 (MCM-associated protein Mcm10): cdc23-S424::TEV (fusion_or_chimera, Not assayed or wild type, microscopy) PMID:15941470; cdc23-tstd (fusion_or_chimera, Not assayed or wild type, microscopy) PMID:15941470
- lem2 (LEM domain nuclear inner membrane protein Heh1/Lem2): lem2delta (deletion, Chromatin immunoprecipitation experiment) PMID:27451393

Further genes annotated to more specific terms (96):
- snf22 (SWI/SNF ATP-dependent chromatin remodeler Snf22)
- ani2 (FKBP-type peptidyl-prolyl cis-trans isomerase)
- orc1 (origin recognition complex subunit Orc1)
- rif1 (telomere length regulator Rif1)
- cdc13 (G2/M B-type cyclin Cdc13)
- nht1 (Ino80 complex HMG box subunit Nht1)
- cbf12 (DNA-binding transcription factor, CBF1/Su(H)/LAG-1 family Cbf12)
- orc5 (origin recognition complex subunit Orc5)
- raf1 (CLRC ubiquitin ligase complex WD repeat subunit Raf1/Dos1)
- rdp1 (RNA-directed RNA polymerase (RDRC) Rdp1)
- cnp1 (centromere-specific histone H3 CENP-A)
- yox1 (MBF complex corepressor Yox1)
- mto1 (gamma tubulin complex linker Mto1)
- mcs6 (transcription factor TFIIH associated cyclin-dependent protein kinase Mcs6)
- clr4 (histone lysine H3-K9 methyltransferase (Suv39) Clr4)
- cbf11 (DNA-binding transcription factor, CBF1/Su(H)/LAG-1 family Cbf11)
- rep2 (transcriptional activator MBF subunit Rep2)
- dbp7 (ATP-dependent RNA helicase Dbp7)
- mcl1 (DNA polymerase alpha accessory factor Mcl1)
- mis15 (kinetochore protein Mis15)
- sds21 (serine/threonine protein phosphatase PP1 catalytic subunit Sds21)
- cdk9 (P-TEFb-associated cyclin-dependent protein kinase Cdk9)
- swi6 (heterochromatin (HP1) family chromodomain protein Swi6)
- rad4 (BRCT domain protein Rad4)
- ies2 (Ino80 complex subunit Ies2)
- mis4 (adherin Mis4)
- clr3 (class 2 histone deacetylase Clr3)
- arp5 (Ino80 complex actin-like protein Arp5)
- arp8 (Ino80 complex subunit Arp8)
- cbp1 (ARS-binding protein Cbp1)
- mmi1 (YTH family RNA-binding protein Mmi1)
- res2 (MBF transcription factor complex subunit Res2)
- set2 (histone lysine H3-K36 methyltransferase Set2)
- mis16 (histone H4 chaperone, CENP-A recruiting complex CENP-A chaperone Mis16)
- set1 (histone H3-K4 methyltransferase Set1)
- lsk1 (P-TEFb-associated cyclin-dependent protein kinase Lsk1)
- fft3 (protein Fft3)
- tra1 (SAGA complex, phosphatidylinositol pseudokinase subunit Tra1)
- spt16 (histone H2A-H2B chaperone, FACT complex subunit Spt16)
- nc-pho1 (ncRNA)
- ssl3 (cohesin loading factor Ssl3)
- rnh1 (ribonuclease H Rnh1)
- sld3 (DNA replication pre-initiation complex subunit Sld3)
- bir1 (survivin Bir1)
- htb1 (histone H2B Htb1)
- sfh1 (RSC complex subunit Sfh1)
- cwf10 (GTPase Cwf10)
- orc2 (origin recognition complex subunit Orc2)
- csm1 (microtubule-site clamp monopolin complex subunit Csm1/Pcs1)
- tor1 (TORC2 serine/threonine protein kinase Tor1)
- rpb1 (DNA-directed RNA polymerase II subunit Rpb1)
- nts1 (protein Nts1)
- gcn5 (SAGA complex histone acetyltransferase catalytic subunit Gcn5)
- dis3 (3'-5' exoribonuclease subunit Dis3)
- nuc1 (DNA-directed RNA polymerase I core subunit Nuc1)
- dna2 (DNA replication endonuclease-helicase Dna2)
- prp10 (U2 snRNP-associated protein SF3B1)
- gad8 (serine/threonine protein kinase (AGC family) Gad8)
- ies4 (Ino80 complex subunit Ies4)
- spt5 (DSIF transcription elongation factor complex subunit Spt5)
- ccp1 (CENP-A histone disassembly chaperone Ccp1)
- ams2 (GATA-type transcription factor Ams2)
- seb1 (poly(A)site selection protein Seb1)
- chp1 (heterochromatin (HP1) family chromodomain protein Chp1)
- iec1 (Ino80 complex subunit Iec1)
- ncRNA.1343 (ncRNA)
- rap1 (telomere-binding protein Rap1)
- hrp1 (CENP-A chaperone, CHD family Hrp1)
- snf21 (RSC-type complex ATPase Snf21)
- tor2 (TORC1 serine/threonine protein kinase Tor2)
- chp2 (heterochromatin (HP1) family chromodomain protein Chp2)
- cdc10 (DNA-binding transcription factor, MBF transcription factor complex subunit Cdc10)
- raf2 (CLRC ubiquitin ligase complex subunit Raf2)
- pcn1 (DNA polymerase delta processivity factor)
- rhp6 (ubiquitin-conjugating enzyme E2 2)
- mga2 (IPT/TIG ankyrin repeat-containing transcription regulator)
- rhp18 (postreplication repair E3 ubiquitin-protein ligase)
- tas3 (RITS complex subunit 3)
- ies6 (Ino80 complex subunit Les6)
- pob3 (histone H2A-H2B chaperone, FACT complex subunit Pob3)
- teb1 (Myb family telomere binding protein)
- pol1 (DNA-directed DNA polymerase alpha catalytic subunit POL1)
- ers1 (RNA-silencing factor Ers1)
- ckb1 (CK2 family regulatory subunit Ckb1)
- acr1 (RNA polymerase I upstream activation factor complex subunit Acr1)
- mis6 (centromere connector protein mis6)
- spt6 (transcription elongation factor Spt6)
- sir2 (histone deacetylase, Sirtuin family, NAD-dependent Sir2)
- cdc2 (cyclin-dependent protein kinase Cdk1/Cdc2)
- iec3 (Ino80 complex subunit Iec3)
- mis18 (kinetochore protein Mis18)
- dcr1 (dicer)
- ssu72 (RNA polymerase II CTD phosphatase Ssu72)
- ago1 (argonaute)
- nrm1 (protein nrm1)
- SPOM_SPAC9G1.08C (phospholipase)
